Gene list: BDKRB1/2 -> Ion Channels
Species: Homo sapiens
Database: Enrichr library Elsevier Pathway Collection
Set type: genes taking part in a curated pathway
Resource: http://www.transgene.ru/disease-pathways/

Genes (16):
- BDKRB1 (bradykinin receptor B1)
- BDKRB2 (bradykinin receptor B2)
- GNA11 (G protein subunit alpha 11)
- GNA12 (G protein subunit alpha 12)
- GNA13 (G protein subunit alpha 13)
- GNAI1 (G protein subunit alpha i1)
- GNAI2 (G protein subunit alpha i2)
- GNAI3 (G protein subunit alpha i3)
- GNAQ (G protein subunit alpha q)
- GNAS (GNAS complex locus)
- ITPR1 (inositol 1,4,5-trisphosphate receptor type 1)
- KNG1 (kininogen 1)
- PLCB1 (phospholipase C beta 1)
- TRPA1 (transient receptor potential cation channel subfamily A member 1)
- TRPC1 (transient receptor potential cation channel subfamily C member 1)
- TRPV1 (transient receptor potential cation channel subfamily V member 1)
